# dispersal

Organism: Homo sapiens
Source: Harmonizome dataset GeneRIF Biological Term Annotations
Set type: biological term
Association: gene-biological term associations from literature-supported statements describing functions of genes
Measurement: association by literature curation

Genes (9):
BRCA1, PTPN11, SEMA3A, WRN, SP140, SLCO1B1, FN1, NPM1, VWF
